# cellular response to UV-A (GO:0071492)

Organism: Mus musculus
Source: miEAA, GO Annotations indirect mature

microRNAs (12):
- mmu-miR-132-3p
- mmu-miR-17-5p
- mmu-miR-186-5p
- mmu-miR-195a-5p
- mmu-miR-204-5p
- mmu-miR-208a-5p
- mmu-miR-212-3p
- mmu-miR-21a-5p
- mmu-miR-320-3p
- mmu-miR-335-3p
- mmu-miR-693-3p
- mmu-miR-9-5p
